Organism: Bos taurus
Source: Gene Ontology annotations
Aspect: cellular component
Evidence codes: IBA biological aspect of ancestor; IEA electronic annotation; ISS sequence or structural similarity

Genes annotated directly (3):
- EQTN (equatorin): is active in, IBA
- TMCO2 (transmembrane and coiled-coil domains 2): located in, ISS
- TMEM190 (transmembrane protein 190): is active in, IBA

Genes annotated directly: located in, IEA (5):
CD46, LOC518224, SPACA4, SPACA1, IZUMO3

GO term: inner acrosomal membrane
The acrosomal membrane region that underlies the acrosomal vesicle and is located toward the sperm nucleus. This region is responsible for molecular interactions allowing the sperm to penetrate the zona pellucida and fuses with the egg plasma membrane.
Identifier: GO:0002079
Parent terms: is a cytoplasmic vesicle membrane; part of acrosomal membrane
